# positive regulation of mitotic metaphase/anaphase transition

Organism: Xenopus tropicalis
Source: Gene Ontology annotations
Aspect: biological process
Evidence codes: IBA biological aspect of ancestor; ISS sequence or structural similarity

Any process that activates or increases the frequency, rate or extent of the cell cycle process in which a cell progresses from metaphase to anaphase during mitosis, triggered by the activation of the anaphase promoting complex by Cdc20/Sleepy homolog which results in the degradation of Securin.

Genes annotated directly (1):
- cul3 (cullin 3): acts upstream of or within, ISS

Genes annotated directly: involved in, IBA (5):
- anapc11 (anaphase promoting complex subunit 11)
- cdc16 (cell division cycle 16)
- anapc5 (anaphase promoting complex subunit 5)
- cdc23 (cell division cycle 23)
- anapc7 (anaphase promoting complex subunit 7)

Identifier: GO:0045842
Synonyms: up regulation of mitotic metaphase/anaphase transition; up-regulation of mitotic metaphase/anaphase transition; upregulation of mitotic metaphase/anaphase transition
Parent terms: is a regulation of mitotic metaphase/anaphase transition; is a positive regulation of mitotic nuclear division; is a positive regulation of mitotic sister chromatid separation; is a positive regulation of mitotic cell cycle phase transition; is a positive regulation of metaphase/anaphase transition of cell cycle
Regulates: positively regulates metaphase/anaphase transition of mitotic cell cycle
